voltage-gated channel activity
Rattus norvegicus, Gene Ontology annotations

Enables the transmembrane transfer of a solute by a channel whose open state is dependent on the voltage across the membrane in which it is embedded.

Identifier: GO:0022832
Parent terms: is a gated channel activity
Child terms with annotated genes: voltage-gated monoatomic ion channel activity (175)
Aspect: molecular function
Evidence codes: IDA direct assay; IEA electronic annotation; ISO sequence orthology

Genes annotated directly (6):
- Calhm1 (calcium homeostasis modulator 1): enables, IEA; ISO
- Calhm3 (calcium homeostasis modulator 3): enables, IEA; ISO
- Calhm6 (calcium homeostasis modulator family member 6): enables, IEA; ISO
- Tpcn1 (two pore segment channel 1): enables, IEA
- Tpcn2 (two pore segment channel 2): enables, IEA
- Vdac1 (voltage-dependent anion channel 1): enables, IDA (has input chloride; has input sodium(1+); has input calcium(2+); has input magnesium(2+)) PMID:11485562; IDA PMID:450112

Shown not to apply (2):
- Tmem266 (transmembrane protein 266): enables, ISO
- Scn7a (sodium voltage-gated channel alpha subunit 7): enables, IDA PMID:9001394

Further genes annotated to more specific terms (171):
AABR07051831.1, Abcc9, Ano1, Ano6, Cachd1, Cacna1a, Cacna1b, Cacna1c, Cacna1d, Cacna1e, Cacna1f, Cacna1g, Cacna1h, Cacna1i, Cacna1s, Cacna2d1, Cacna2d2, Cacna2d3, Cacna2d4, Cacnb1, Cacnb2, Cacnb3, Cacnb4, Cacng1, Cacng2,
Cacng3, Cacng4, Cacng5, Cacng7, Cacng8, Catsper1, Catsper2, Catsper3, Catsper4, Clcn1, Clcn2, Clcn3, Clcn4, Clcn5, Clcn6, Clcnka, Clcnkb, Clic1, Cnga2, Gphra, Grin1, Grin2a, Grin2b, Grin2c, Grin2d,
Grin3a, Grin3b, Grm7, Hcn1, Hcn2, Hcn3, Hcn4, Htr1b, Hvcn1, Kcna1, Kcna10, Kcna2, Kcna3, Kcna4, Kcna5, Kcna6, Kcna7, Kcnab1, Kcnab2, Kcnab3, Kcnb1, Kcnb2, Kcnc1, Kcnc2, Kcnc3,
Kcnc4, Kcnd1, Kcnd2, Kcnd3, Kcne1, Kcne2, Kcne3, Kcne4, Kcne5, Kcnf1, Kcng1, Kcng2, Kcng3, Kcng4, Kcnh1, Kcnh2, Kcnh3, Kcnh4, Kcnh5, Kcnh6, Kcnh7, Kcnh8, Kcnip2, Kcnj1, Kcnj10,
Kcnj11, Kcnj12, Kcnj13, Kcnj14, Kcnj15, Kcnj16, Kcnj2, Kcnj3, Kcnj4, Kcnj5, Kcnj6, Kcnj8, Kcnj9, Kcnk1, Kcnk10, Kcnk12, Kcnk13, Kcnk16, Kcnk18, Kcnk2, Kcnk3, Kcnk4, Kcnk5, Kcnk6, Kcnk7,
Kcnk9, Kcnma1, Kcnmb4, Kcnn1, Kcnn2, Kcnn3, Kcnn4, Kcnq1, Kcnq2, Kcnq3, Kcnq4, Kcnq5, Kcns1, Kcns2, Kcns3, Kcnt1, Kcnt2, Kcnv1, Kcnv2, Lrg1, Lrrc26, Lrrc38, Lrrc52, Lrrc55, Ncs1,
Oprm1, P2rx5, Rimbp2, Ryr1, Scn10a, Scn1a, Scn2a, Scn2b, Slc17a3, Snap25, Tmc1, Tmc2, Tmc4, Tmem109, Tmem37, Tmem43, Tmem87a, Trpa1, Tspoap1, Vdac2, Vdac3
